Organism: Homo sapiens
Source: Harmonizome dataset GO Biological Process Annotations 2025
Set type: biological process
Association: gene-biological process associations from curated gene annotations
Measurement: association by literature curation

Genes (653):
BAX CD74 CORO7-PAM16 ADRB3 NR3C2 CXXC5 IQGAP1 P2RX3 AMBRA1 PSG9 HMOX1 TTK SEMA5A MLST8 RNASE3 NFAT5 IKBKE RBX1 CCL3 LAMTOR2 FZD7 HUWE1 CDKN2A TRIM52 TNFSF14
THPO GDF2 PPP5C TRIM44 CARD11 SOX2 ACVRL1 KIAA0319 GPER1 SEMA4D VEGFB PINK1 FGR ADRA2C CARD10 UBE2V1 FGF6 CSF1R FGF19 ITGAV CASP8 IKBKG ADRA2B SMCR8 SPNS1
APP VDR ZNF268 ACVR1 TCIM GOLPH3 LAMTOR3 TOR2A TEK CCL19 PRKCB CCDC88A PTPN6 CFLAR SOX11 BTBD10 PDGFB PPM1A PTK2 CD40 P2RX5 MTDH KDR EPHA4 PDGFRA
PUM1 CD19 RACK1 DHX58 SRC AKR1C2 BCAR3 FLOT1 ARHGAP6 FLNA LIMS1 KLF2 PRKCA TREM2 SLC19A1 FGF21 RAMP3 SLC44A2 TERF2IP STYXL1 LGALS9 TYRO3 MYD88 BOK FLT1
ALPK1 IKBKB ANGPT1 OSBPL8 BCAP31 TLR9 ATP2C1 CLEC6A CRIPTO3 BCL10 BCLAF1 ACVR2A DDX60 EDN2 TAF6 IFIT5 FGF23 C1QBP EPGN FGFR2 TRAF6 SOS1 SMAD3 SHC1 VAV3
TRIM8 PRL USP17L2 CARD14 EIF2AK2 AARS1 CARD16 S100A4 LTF F3 TGFBR1 GRM2 IGFBP6 GAS6 DDX1 VCP C1QTNF4 TRIM3 UNC5B S100A13 CASP1 PIK3R1 CBL LARS1 PTPRC
PDGFA ERP29 BRD4 RYK TLR7 FGF20 S100B NAMPT STK4 LTB ANKRD17 MFHAS1 LACRT PIK3CA MID2 PRP4K BMPR2 PLEKHG5 S100A12 NTS IL23A TANK ADGRV1 HAX1 DRD1
FN1 TRIM62 RICTOR LTA WNT16 CSNK2B FASLG NRXN1 TRIM26 PHB2 TIRAP BBC3 IRAK1 TNFSF11 FGFR3 LRRC19 NLRP12 MALT1 TRIM5 GATA3 TGFA ADRB1 FGFR1 GRM4 GHRL
NTRK2 SNW1 TASL IGF1 FLT3 RELA MAZ OASL THBS1 TNFRSF10B DDR1 TWSG1 FGF3 GPHRA TAOK2 SLC15A4 RPS15 ZDHHC13 LITAF RHEB LMO3 RWDD3 HMGB1 GJA1 LIF
FGF17 FLOT2 LTBR UBE2N ADRA1B TGFBR3 RTN4 ERBB2 GDF5 PECAM1 RXRA TCF7L2 SASH1 CD40LG NKX3-1 CHUK TXN2 YWHAE HRAS HDAC3 TSPAN6 AGER RRAGB SLC38A9 ADISSP
FGF13 ADIPOQ BMPR1A NEUROD2 VAV1 ADTRP HIP1 TGFBR2 TFRC ACTN4 SEPTIN4 CARD9 OPRM1 EGFR DHX15 MYOC PDCD4 INS NMUR2 PELI2 BMP2 IRS1 LILRA5 GRM5 ASXL2
RPS3 PIK3CG ADRA2A RASD2 CD4 NLGN1 GPR101 EDN1 AGXT CASS4 EFNA5 S100A8 INAVA ERN1 CCM2 EXTL3 NTRK3 SHARPIN HFE CDH5 PTP4A3 NUPR1 TRIM55 CD81 CD86
TGM2 MAP3K7 BMP7 RUNDC3A SOD1 NEDD4 LTK CITED2 PAQR3 NUP62 FRMD6 CLEC7A ECT2 ADRA1A IL12B WDR24 F2RL1 INSR HTR2B PARK7 RORA CHD6 TMEM101 TAB3 STK24
FERMT2 RIT2 TNFRSF19 GSDME TICAM1 SPRY2 FRMD1 RHOC CCL21 TMEM106A ERBB3 FNIP1 VEGFA CCR7 CCL4 NOD1 WNT4 CDH13 DHX33 NTRK1 CALCR PPIA VAPA CX3CL1 EDA2R
MEF2C AVPR1B IL18 TAB1 NODAL PARP1 IRAK4 MYORG GPR37 LIN28A FGF8 LAPTM5 RIPK2 SH2B1 IL1B IRAK2 EDA RPTOR DAB2IP PMAIP1 TIFA P2RY12 IQCJ-SCHIP1 UBD FGF4
PELI1 NTF3 HTR6 TRAT1 CAV2 IL1A MOCOS TRIM32 ZBTB7B TGFB1 PDPK1 TRIM15 IL26 TSPYL5 MAVS IAPP LCK PTEN TRIM16 HPSE SLCO3A1 CHRFAM7A PLCG2 IL11 GH1
GOLT1B PUM2 KSR1 LYN PDGFD BIRC2 ZNF622 RELN PTGIS RXRB AKR1C3 BIRC3 PPP1R15A KIT ERFE BMP6 RTKN2 DDR2 TLR2 JAK2 PTPRJ CUL1 PLK2 RNF31 TLR8
TLR4 ALOX12B BMP4 ZDHHC9 LAMTOR1 THRB FGF22 FADD SELENOP SHISA5 CC2D1A HEXIM1 AMH ZC3HAV1 CD36 ROCK1 NOD2 CD27 NUP93 FGF5 P2RX4 SCHIP1 TMED7-TICAM2 JCAD MST1R
GPRC5B CARTPT PHB1 TMEM9B FGF7 SIRT1 NMUR1 FBXW11 ILK TLR3 ARRDC3 MIB2 GFRAL RNF39 F2R IGF2 DDX3X DRD5 FGF1 TGFB3 NMI FLT4 FAM110C PLPP3 LEP
CCDC22 ADRB2 VAV2 TRIM38 LPAR1 FLCN AKAP13 RET SPRING1 HLA-DRB1 TAB2 TNFSF10 RBCK1 RRAGD PIK3R5 PTK2B RIPK1 JMJD8 BST2 TIAL1 ADRA1D ECM1 CLU C18orf32 TGFB2
SIAH1 MC1R MYDGF ERBB4 RPL23 TNF SEMA3E DCN FAM110A IL6R TRAF3IP2 PRKD1 GPR37L1 THRA NHERF1 WWC1 REL WDFY1 BECN1 UNC5CL MN1 LGALS1 TREML4 TRIM22 TRIM13
STAT3 TFG AKAP6 PLXNB1 PTPN11 IRAK3 GDF15 GCNT2 ZCCHC3 MAP3K3 HBEGF VWF LURAP1 BTK CANT1 TMED4 AXL DDIT3 EGF CHI3L1 GPS2 HCLS1 SLC20A1 FGF9 GPR62
ZDHHC17 CSF3 EDAR NLRP3 ITGB1 NEK6 PRNP MAP4K4 LAMTOR5 BCL2L11 TNIP2 ADAM8 F7 S100A9 XBP1 GDF11 BID SMAD4 DDX56 SPHK1 PLA2G1B FIS1 IL6 PIK3AP1 PTPN22
IGF1R BMP10 LAMTOR4 DLG5 FCRL3 MAP4K1 TBK1 ASXL1 FKBP1A ZDHHC3 ROCK2 ATOH8 ENG WNT5A TLR6 IFI35 RRAGA HCST SLC35B2 FGF18 RHOA SECTM1 FSHR APOL3 P2RX2
PYCARD DHX36 GDF6 DAB2 CYP27B1 CTBP2 USP15 CASP10 CAV1 CCL5 TBX1 PDGFRB NDFIP2 TRIP6 RSAD2 TP53 WLS CPNE1 MTOR TRIM25 SEC13 INHBA IL1R1 AVPI1 CDK5RAP3
DUSP19 BMPER CX3CR1 TNFSF15 PIM2 GAPDH TRAF5 GDF7 TRADD TRIM56 ITGB1BP1 BMP5 PDGFC TNFRSF1A EPHA8 PIGU FGF10 PRKN RPS20 MADD TRAF7 NDFIP1 FGF16 EFNA1 MUL1
RPL37 MIER1 XIAP

Gene set: positive regulation of intracellular signal transduction
Any process that activates or increases the frequency, rate or extent of intracellular signal transduction. (Gene Ontology, GO_1902533)
Link: http://amigo.geneontology.org/amigo/term/GO:1902533
